Organism: Pseudomonas aeruginosa PAO1
Source: Gene Ontology annotations
Aspect: biological process
Evidence codes: IEA electronic annotation

Genes annotated directly (2):
- PA0127 (hypothetical protein): involved in, IEA
- PA1035 (hypothetical protein): involved in, IEA

GO term: response to desiccation
Any process that results in a change in state or activity of a cell or an organism (in terms of movement, secretion, enzyme production, gene expression, etc.) as a result of a desiccation stimulus, extreme dryness resulting from the prolonged deprivation of water.
Identifier: GO:0009269
Parent terms: is a response to water deprivation
